Organism: Escherichia coli K-12 MG1655
Source: iModulonDB, dataset precise278
Method: independent component analysis of an RNA expression compendium
Expression variance explained: 0.09%

Member genes:
- malQ (b3416): 4-alpha-glucanotransferase [Carbohydrate transport and metabolism]
- malP (b3417): maltodextrin phosphorylase [Carbohydrate transport and metabolism]
- malT (b3418): DNA-binding transcriptional activator MalT [Transcription]
- malG (b4032): maltose ABC transporter membrane subunit MalG [Inorganic ion transport and metabolism]
- malF (b4033): maltose ABC transporter membrane subunit MalF [Carbohydrate transport and metabolism]
- malE (b4034): maltose ABC transporter periplasmic binding protein [Inorganic ion transport and metabolism]
- malK (b4035): maltose ABC transporter ATP binding subunit [Inorganic ion transport and metabolism]
- lamB (b4036): maltose outer membrane channel/phage lambda receptor protein [Cell wall/membrane/envelope biogenesis]
- malM (b4037): maltose regulon periplasmic protein [Function unknown]

iModulon: MalT iModulon
Regulator: MalT
Function: Maltose catabolism
Category: Carbon Source Utilization
Overlap with the known regulon: precision 89%, recall 80%
